Organism: Homo sapiens
Source: Harmonizome dataset Pathway Commons Protein-Protein Interactions
Set type: interacting protein
Association: protein-protein associations from low-throughput or high-throughput protein-protein interaction data
Measurement: association by data aggregation

Genes (13):
CAPN2, CLN8, MADD, NOS1, NOS1AP, PLP1, PPIA, PTPRS, PTPRT, SNTB2, SNX19, SPTBN4, UBQLN4

Gene set: PTPRN
protein tyrosine phosphatase, receptor type, N. The protein encoded by this gene is a member of the protein tyrosine phosphatase (PTP) family. PTPs are known to be signaling molecules that regulate a variety of cellular processes including cell growth, differentiation, mitotic cycle, and oncogenic transformation. This PTP possesses an extracellular region, a single transmembrane region, and a single catalytic domain, and thus represents a receptor-type PTP. This PTP was found to be an autoantigen that is reactive with insulin-dependent diabetes mellitus (IDDM) patient sera, and thus may be a potential target of autoimmunity in diabetes mellitus. Alternate splicing results in multiple transcript variants.[provided by RefSeq, Dec 2010] (NCBI Entrez Gene Database, 5798)
Link: http://www.ncbi.nlm.nih.gov/gene/5798
